Organism: Caenorhabditis elegans
Source: Alliance of Genome Resources disease annotations
Evidence codes: IEA electronic annotation

Associated genes (1):
- parn-1 (3'-5' exoribonuclease parn-1): implicated via orthology, IEA based on PARN (Hsa)

Disease: autosomal recessive dyskeratosis congenita 6
A dyskeratosis congenita that has material basis in an autosomal recessive mutation of the PARN gene on chromosome 16p13.12.
Identifier: DOID:0070024
Synonyms: DKCB6
Parent terms: is a Autosomal Recessive Dyskeratosis Congenita
